GO term: regulation of cell-cell adhesion
Species: Dictyostelium discoideum
Database: Gene Ontology annotations
Description: Any process that modulates the frequency, rate or extent of attachment of a cell to another cell.
Identifier: GO:0022407
Parent terms: is a regulation of cell adhesion
Regulates: regulates cell-cell adhesion
Child terms with annotated genes: negative regulation of cell-cell adhesion (1); positive regulation of cell-cell adhesion (2); regulation of calcium-dependent cell-cell adhesion (1)
Aspect: biological process
Evidence codes: IGI genetic interaction; IMP mutant phenotype

Genes annotated directly (4):
- rapgapB (RapGAP/RanGAP domain-containing protein): acts upstream of or within, IMP (part of sorocarp development) PMID:19126673
- dio3 (thyroxine 5'-deiodinase): acts upstream of or within, IMP PMID:25446527
- DDB_G0288147 (PKC domain-containing protein, PE/DAG binding): acts upstream of or within, IMP PMID:26183108
- rapA (Ras GTPase): acts upstream of or within, IGI with rapgapB (part of sorocarp development) PMID:19126673

Further genes annotated to more specific terms (3):
frmA gpaH rasG
